Organism: Homo sapiens
Source: ChEA3 tissue library, circulatory
Content: genes co-expressed with the factor in samples of this tissue

Co-expressed genes (300):
FLI1, PBX2, EFCC1, JAG2, CPNE5, CYYR1, EPAS1, LDB2, ADCY4, TSPAN18, CCM2L, DAB2IP, ELK3, BMF, HIP1, CMIP, REC8, PIK3C2B, RGS12, DMTN, AIF1L, HOMER3, CEP68, BCAM, TLE3,
ALDH1A2, FAM78A, MYRIP, MAP3K11, MAML3, CRACDL, MEX3A, CCDC88C, CDH24, NOS3, CPLX1, NR2F2, NHSL2, WWTR1, FIGNL2, NBEAL2, ZBED3, TSPAN11, OSBP2, KCTD12, TRAF7, TMC7, FBXL7, SELENON, HOXD4,
ARAP3, CASKIN2, TIE1, JPH4, DOCK6, MTMR10, MARCKSL1, RFK, SHANK3, CIC, PDLIM1, RNF44, GATA3, MLLT6, ITGA10, SEMA6C, TAF1C, EMCN, EIF4BP2, MATCAP1, INKA1, NFATC1, GRIK5, ARHGAP27, TAMALIN,
NRROS, ALDH3A1, MTMR9LP, GDPD5, RPL5P27, EEF1A1P12, SLC6A6, SHE, KIF26A, RPL36A-HNRNPH2, ADAMTS18, ARHGAP17, THSD1, WSCD1, EIF4BP7, AQP5, DYRK1B, ARVCF, RP11-296A18.5, SLC5A10, ST8SIA6, RNASE1, NYNRIN, JCAD, NPR1,
SOX18, NINL, CAND2, EEF1A1P38, USHBP1, PRICKLE1, AC009336.19, FXYD6, PCDH17, HNRNPA1P12, EEF1A1P29, TAOK2, RP11-219G10.1, TNFRSF14, MTCO1P2, MTA1, ANGEL1, DELE1, PLCG1, VWCE, BDH2P1, DHH, ZNF467, ARRB1, UBE2R2,
EMID1, ORAI2, EEF1A1P33, NRARP, C17orf58, RALGAPA2, NHSL3, HDAC7, MIMS3P, FTH1P7, ADAMTS7P1, EEF1A1P25, MTND6P22, GPR146, PACS2, MKNK2, RPL5P9, RPL5P18, WWC3, SLC12A9, TPT1P12, TKT, UBN1, RPS2P35, USP51,
HNRNPA1P34, EPHB4, TSPAN9, RPL5P5, GS1-184P14.2, MANSC1, CIMAP3, C1orf226, EEF1A1P19, EEF1GP3, MID2, RPL5P30, ZNF496, NXN, HOXA9, TPT1P11, NRP2, MLXIP, SOX4, ARHGEF15, RAPGEF1, PIDD1, FTH1P16, GPR162, SOX2,
NUDT14, RP11-342F17.1, RHOJ, EEF1A1P28, SF3A2, TTYH3, RAB15, ITGB4, EEF1A1P9, ZMIZ2, FGD5, POLRMTP1, SIPA1, ERG, GIPC3, SLC25A29, RP4-738P11.3, RP11-771F20.1, RPL7P26, RPL23AP63, DEGS2, HNRNPA1P56, EIF3CL, SLC67A1-AS, NEIL1,
AC255361.1, KIAA1671, EEF1A1P22, PPM1F, HOXA10-HOXA9, MAPRE2, FCGRT, SLCO2A1, CALCRL, RPL12P15, GGA3, INO80B-WBP1, HOXA11, RP11-183G22.1, EIF3LP3, COL18A1, GCNT2, GCOM1, RPL5P29, RP5-1057J7.1, BRD3, RP11-10D7.5, MYO5C, CTTNBP2NL, THEM6,
NHERF2, PPT2, CAVIN2, PRCP, RP11-144C15.2, C20orf96, DACH1, ZNF358, CLEC14A, EEF1A1P4, ELMO1, RP11-568J23.1, VGLL4, ARHGEF37, RP11-476B13.2, NUDT16, EFNB2, DOK3, RP11-432F4.2, GAPDHP67, HSPA12B, INPP5D, RP11-685B14.1, LATS2, RPS4XP22,
RPL29P7, PLXNB3, LPCAT2, RPL19P20, GIMAP1, PRKAR1B, TRAK1, EIF4A1P10, MVB12B, PREX1, RPS6KA2, CTD-2013N17.1, RPL7P59, AC000089.3, CCNJL, TSHZ1, HOXA4, LRRC4, FAM43A, RPS2P48, WDR45BP1, RPL13P12, IRF6, EEF1GP8, HLA-E,
CYP27A1, WASF2, EEF1A1P13, GOLGA7B, SUOX, MBOAT7, RP11-112J1.1, HNRNPA1P61, RP11-520P18.1, DYSF, RPS15AP5, PPP1R14BP2, SHROOM2, ACE, EML3, STARD8, CPSF1, PHF2, MBD6, TCN2, TNK2, RP11-286H14.4, TRIM47, ANP32A, HNRNPA1P65

Transcription factor: SOX13 (SRY-box transcription factor 13)
